GO term: parallel fiber
Species: Gallus gallus
Database: Gene Ontology annotations
Description: A parallel fiber results from the bifurcation of a cerebellar granule cell axon in the molecular layer into two diametrically opposed branches, that are oriented parallel to the long axis of the folium.
Identifier: GO:1990032
Parent terms: is a axon
Aspect: cellular component
Evidence codes: IEA electronic annotation

Genes annotated directly (1):
- DAB2IP (DAB2 interacting protein): located in, IEA
